Qser1
Mus musculus, miEAA, miRTarBase mature

microRNAs (3):
- mmu-miR-30e-5p
- mmu-miR-340-5p
- mmu-miR-17-5p
